Organism: Homo sapiens
Source: miEAA, GO Annotations indirect mature

microRNAs (4):
hsa-miR-1-3p, hsa-miR-125b-5p, hsa-miR-186-5p, hsa-miR-19b-1-5p

microRNA set: orbitofrontal cortex development (GO:0021769)
